GO term: visceral motor neuron differentiation
Species: Mus musculus
Database: Gene Ontology annotations
Description: The process in which neuroepithelial cells in the neural tube acquire specialized structural and/or functional features of visceral motor neurons. Visceral motor neurons innervate glandular targets and are responsible for transmission of motor impulses from the brain to the periphery. Differentiation includes the processes involved in commitment of a cell to a specific fate.
Identifier: GO:0021524
Parent terms: is a spinal cord motor neuron differentiation
Aspect: biological process
Evidence codes: IEA electronic annotation; IGI genetic interaction; IMP mutant phenotype

Genes annotated directly (3):
- Isl1 (ISL1 transcription factor, LIM/homeodomain): acts upstream of or within, IGI with Isl2 (occurs in spinal cord; results in acquisition of features of motor neuron) PMID:14766174 | involved in, IEA
- Tbx20 (T-box 20): involved in, IMP PMID:15843409
- Isl2 (insulin related protein 2 (islet 2)): acts upstream of or within, IGI with Isl1 (occurs in spinal cord; results in acquisition of features of motor neuron) PMID:14766174; IMP (occurs in spinal cord; results in acquisition of features of motor neuron) PMID:14766174 | involved in, IEA
